# ASMTL-AS1

Organism: Homo sapiens
Source: Enrichr library lncHUB lncRNA Co-Expression
Set type: genes whose expression correlates most with the named gene across public RNA-seq samples
Resource: https://amp.pharm.mssm.edu/lnchub/

Genes (100):
- TZMP1 (transition zone microprotein 1)
- EXD3 (exonuclease 3'-5' domain containing 3)
- IL18BP (interleukin 18 binding protein)
- MPND (MPN domain containing)
- EMC9 (ER membrane protein complex subunit 9)
- FAM50A (family with sequence similarity 50 member A)
- SGF29 (SAGA complex associated factor 29)
- TRMT2A (tRNA methyltransferase 2A)
- ZFAND2B (zinc finger AN1-type containing 2B)
- TRPT1 (tRNA phosphotransferase 1)
- P2RY11 (purinergic receptor P2Y11)
- FBXL15 (F-box and leucine rich repeat protein 15)
- LENG1 (leukocyte receptor cluster member 1)
- NFKBIL1 (NFKB inhibitor like 1)
- TAFAZZIN (tafazzin, phospholipid-lysophospholipid transacylase)
- CIAO3 (cytosolic iron-sulfur assembly component 3)
- UBXN1 (UBX domain protein 1)
- FKBP2 (FKBP prolyl isomerase 2)
- ASMTL (acetylserotonin O-methyltransferase like)
- NSMCE1 (NSE1 component of SMC5/6 complex)
- ZNF524 (zinc finger protein 524)
- CDPF1 (cysteine rich DPF motif domain containing 1)
- ARL6IP4 (ARF like GTPase 6 interacting protein 4)
- HYI (hydroxypyruvate isomerase (putative))
- QTRT1 (queuine tRNA-ribosyltransferase catalytic subunit 1)
- MBLAC1 (metallo-beta-lactamase domain containing 1)
- ING5 (inhibitor of growth family member 5)
- YJU2 (YJU2 splicing factor homolog)
- SNRNP70 (small nuclear ribonucleoprotein U1 subunit 70)
- MZT2B (mitotic spindle organizing protein 2B)
- CFAP410 (cilia and flagella associated protein 410)
- WASHC1 (WASH complex subunit 1)
- STUB1 (STIP1 homology and U-box containing protein 1)
- NDUFA13 (NADH:ubiquinone oxidoreductase subunit A13)
- TMEM175 (transmembrane protein 175)
- SMDT1 (single-pass membrane protein with aspartate rich tail 1)
- AIP (AHR interacting HSP90 co-chaperone)
- BRICD5 (BRICHOS domain containing 5)
- SELENOO (selenoprotein O)
- NME3 (NME/NM23 nucleoside diphosphate kinase 3)
- D2HGDH (D-2-hydroxyglutarate dehydrogenase)
- BLOC1S1 (biogenesis of lysosomal organelles complex 1 subunit 1)
- DGCR6L (DiGeorge syndrome critical region gene 6 like)
- SCRN2 (secernin 2)
- PHPT1 (phosphohistidine phosphatase 1)
- YBEY (ybeY metalloendoribonuclease)
- PET100 (PET100 cytochrome c oxidase chaperone)
- ZBTB48 (zinc finger and BTB domain containing 48)
- TSSC4 (tumor suppressing subtransferable candidate 4)
- SNRNP35 (small nuclear ribonucleoprotein U11/U12 subunit 35)
- EDF1 (endothelial differentiation related factor 1)
- PMFBP1 (polyamine modulated factor 1 binding protein 1)
- MRPL41 (mitochondrial ribosomal protein L41)
- RNASEH2C (ribonuclease H2 subunit C)
- NPIPA8 (nuclear pore complex interacting protein family member A8)
- CCDC12 (coiled-coil domain containing 12)
- PEX16 (peroxisomal biogenesis factor 16)
- MRPL23 (mitochondrial ribosomal protein L23)
- DMAP1 (DNA methyltransferase 1 associated protein 1)
- HEXD (hexosaminidase D)
- CCS (copper chaperone for superoxide dismutase)
- PTOV1 (PTOV1 extended AT-hook containing adaptor protein)
- TUT1 (terminal uridylyl transferase 1, U6 snRNA-specific)
- NEIL1 (nei like DNA glycosylase 1)
- MAN2C1 (mannosidase alpha class 2C member 1)
- SPSB3 (splA/ryanodine receptor domain and SOCS box containing 3)
- RAB24 (RAB24, member RAS oncogene family)
- DALRD3 (DALR anticodon binding domain containing 3)
- HDGFL2 (HDGF like 2)
- PAXX (PAXX non-homologous end joining factor)
- MRPL53 (mitochondrial ribosomal protein L53)
- NDUFA11 (NADH:ubiquinone oxidoreductase subunit A11)
- FMC1 (formation of mitochondrial complex V assembly factor 1)
- TSR3 (TSR3 ribosome maturation factor)
- PTGES3L-AARSD1 (PTGES3L-AARSD1 readthrough)
- PNKP (polynucleotide kinase 3'-phosphatase)
- E4F1 (E4F transcription factor 1)
- ZNF688 (zinc finger protein 688)
- REX1BD (required for excision 1-B domain containing)
- OGFOD2 (2-oxoglutarate and iron dependent oxygenase domain containing 2)
- AARSD1 (alanyl-tRNA synthetase domain containing 1)
- NDUFS7 (NADH:ubiquinone oxidoreductase core subunit S7)
- QTGAL (queuosine-tRNA galactosyltransferase)
- SUGP1 (SURP and G-patch domain containing 1)
- B3GAT3 (beta-1,3-glucuronyltransferase 3)
- EME2 (essential meiotic structure-specific endonuclease subunit 2)
- GTPBP6 (GTP binding protein 6)
- KLHDC4 (kelch domain containing 4)
- RPS19BP1 (ribosomal protein S19 binding protein 1)
- MRPL54 (mitochondrial ribosomal protein L54)
- MRPL55 (mitochondrial ribosomal protein L55)
- MZT2A (mitotic spindle organizing protein 2A)
- VPS28 (VPS28 subunit of ESCRT-I)
- CCDC159 (coiled-coil domain containing 159)
- ARMC5 (armadillo repeat containing 5)
- WDR83 (WD repeat domain 83)
- NDUFA2 (NADH:ubiquinone oxidoreductase subunit A2)
- SDR39U1 (short chain dehydrogenase/reductase family 39U member 1)
- TMEM222 (transmembrane protein 222)
- NPRL2 (NPR2 like, GATOR1 complex subunit)
